Organism: Homo sapiens
Source: Harmonizome dataset TISSUES Text-mining Tissue Protein Expression Evidence Scores
Set type: tissue
Association: protein-tissue associations from automated text-mining of biomedical literature
Measurement: association by text-mining

Genes (435):
CALB2 MSLN PTGER4 KRT5 WT1 THBD CDH1 FN1 TGFB1 NCAPD3 TP53 NCAPD2 CD44 F8 CD86 NF2 PLG KRT7 PLAT PDPN ICAM1 KRT19 SERPINE1 IL1B BST1
CD34 ALB CD68 CDKN2A FUT4 TNF PAX8 MUC16 CCL2 CXCL8 MMP2 NKX2-1 SLC2A1 AQP1 FGF9 TERT VCAM1 PLAU LGALS3 UPK3B PDGFA NAPSA CDH2 IL6 SEBOX
VEGFA MESP1 TCF21 EGFR KRT20 FGF1 ABLIM3 LRRN4 DES AKT1 CCN2 TGFB3 MMP9 HBA1 CITED1 SMAD2 HBA2 SEMA4B SOD2 CDKN2B TSPAN4 PGR MFGE8 CAT IL1A
ZEB1 PDGFB EPS8L2 EIF4A2 PIK3CG TBX18 MET NOM1 HRAS GCSH KRT18 PCNA RASSF1 RIPK2 ENO2 JUN TWIST1 CLNS1A TUSC2 ITGA4 SPRY1 EPCAM SSH2 ITIH4 SPRED1
POPDC2 F3 VWF PSMD7 EWSR1 SMARCD1 RIGI SDC1 ENPP6 IGF2 MTOR NRAS MLXIP SDC4 FGF7 ALPG PTPRC ALPL ALPP SEMA3G TIMP2 GFAP LHX9 TGFB2 FGF2
MCOLN1 GLB1 CA9 MMP14 PUF60 CALD1 MLPH SYP FGF10 MIER1 HMGB1 SMTN FLT1 BAP1 CXCL1 CA6 CA1 TICAM2 SDK1 SMAD3 CTNNB1 KRAS OTOA EZR GPC3
CLDN4 CDX2 MUC1 ZAP70 ITGA3 CLSTN1 FOSL1 TIMP1 CCND1 BSG PDGFRB MECOM RNF138 ITIH2 TJP1 MCAM ITGB2 PLXNA1 KLF10 KRT37 FTL KITLG DDX39A EVL MMP7
FTH1 LYZ TNC AQP3 CD5 CDKN1A IGF1 SEMA6D SELE RAB12 MLANA TLR3 MIB1 ENPP2 ERBB2 COTL1 ITIH1 STRC STRCP1 MCM7 CD9 MDM2 SHH INS RARRES1
ILK FGFR2 CASP9 MTAP CASP8 MCCC1 PODXL MMP1 ITLN1 IGF2BP3 PSG9 TXN EEF1D HAS2 B2M PROC HSPA1A NAGPA NRP1 CRP GPM6A SFTPB BOK CCND2 BCL2L1
PAX2 POU4F2 TAP1 KRT6B ANXA1 VCAN VIM ARPC3 FHIT NDC80 ACTA2 PARP1 IL13 MUC4 CADM1 XIAP LVRN PLXNB2 WIF1 HGF SYNCRIP SNAI1 FRAS1 GJA1 LGALS3BP
ICAM2 ITIH3 PNMA2 WNT7B CD46 BAX FAF1 SSH1 PDGFRA POFUT1 DMTN MNX1 AGAP2 CRTAM COL1A2 PTGS2 FOS UBE2B KRT8 RRAD CCL13 MAPKAPK2 SP1 MB KDR
DPP4 NRP2 CASP3 LEF1 SCNN1D DSP AURKAIP1 ESR1 ACP3 RB1 BIRC5 NID1 RDX DIO2 PDGFD RPL18A CDH3 IFNGR2 SLC49A4 MDK ARHGAP32 HRK PSMA6 SHC2 PPP1R15A
PDPK1 RBM8A TNFSF10 CASP4 IL3 COPB2 DPYD HDAC2 EIF4EBP1 DVL1 POLA2 AXL TYRO3 TYMS CUL4A SFRP4 COPA XAF1 DVL3 HTRA1 FGFR1 POLR2A PIAS3 CSF2 TPBG
CHEK1 SLC20A2 ZHX2 IGHV3-30 GREM1 EMD IGFBP4 SELENOS ZDHHC8 TYMP AK7 RAP1A TNNT1 RECQL5 RAC3 TFPI JUNB PRPF19 EIF4E SIRT1 RRM1 ETS2 PSMB5 SECISBP2 SELENOF
RET SPARCL1 IRS1 KAT7 AHNAK TGFBI POLD1 FOLR1 IFNA1 DHDH HMBS BCL2L11 CLMP PRCP INCENP SLC29A1 ZEB2 IL32 CD3E IGFBP3 IFNGR1 MYC LTBP3 CCNH ERCC1
LTBP2 NTSR1 TNFAIP6 MAPK7 EEF1A1P6 HADHA SNAPC1 HAPLN1 MCL1 PAPPA CDKN2C METAP2 DHFR ABCB1 YAP1 SLC46A1 LTBP1 MAPK9 RPS6KB1 PRDX5 MYCL FZD2 EEF1A1 NLRP3 C19orf48P
DKK1 WNT5A SLC6A2 CDC6 SRC GLIS2 GABARAP RAC1 WNT3 SPHK2 KLRD1 CHEK2 IGF1R HAT1 FPGS CCND3 PTPN1 HAS3 IGLV2-8 FANCD2 S100A4 BUB1B HMOX1 TOP2A IL4R
AKT3 NT5C HSP90AA1 TSPO GJA4 SLC7A11 STAT3 ANXA4 BDKRB1 CSF1R

Gene list: mesothelium
The layer of flat cells, derived from the mesoderm, that line the coelom or body cavity of the embryo. In the adult, it forms the simple squamous epithelium that covers all true serous membranes (peritoneum, pericardium, pleura). (BRENDA Tissue and Enzyme Source Ontology, BTO_0002422)
